# Caspase-mediated cleavage of cytoskeletal proteins

Organism: Homo sapiens
Source: Harmonizome dataset Reactome Pathways 2014
Set type: pathway

Genes (12):
VIM CASP8 CASP7 GSN CASP3 PLEC DBNL CASP6 ADD1 SPTAN1 MAPT GAS2

Link: http://www.reactome.org/PathwayBrowser/#/R-HSA-264870
